PD091305
Homo sapiens, Probes & Drugs

Targets (4):
- OPRD1 (opioid receptor delta 1): cellular pActivity 4.36
- OPRK1 (opioid receptor kappa 1): cellular pActivity 5.9
- OPRL1 (opioid related nociceptin receptor 1): cellular pActivity 6.63
- OPRM1 (opioid receptor mu 1): cellular pActivity 5.37
